# lysosome organization

Organism: Caenorhabditis elegans
Source: Gene Ontology annotations
Aspect: biological process
Evidence codes: IBA biological aspect of ancestor; IEA electronic annotation; IGI genetic interaction; IMP mutant phenotype

A process that is carried out at the cellular level which results in the assembly, arrangement of constituent parts, or disassembly of a lysosome. A lysosome is a cytoplasmic, membrane-bounded organelle that is found in most animal cells and that contains a variety of hydrolases.

Genes annotated directly (13):
- aexr-2 (G-protein coupled receptors family 1 profile domain-containing protein): involved in, IMP (occurs in coelomocyte) PMID:28122949
- apb-3 (AP-3 complex subunit beta): involved in, IMP PMID:15843430
- apm-3 (MHD domain-containing protein): involved in, IMP PMID:15843430
- ccz-1 (Vacuolar fusion protein CCZ1 homolog): involved in, IMP PMID:20519582
- ctns-1 (Cystinosin homolog): involved in, IMP (occurs in coelomocyte) PMID:28122949
- cup-14 (RUN domain-containing protein;Rubicon Homology domain-containing protein): involved in, IMP (occurs in coelomocyte) PMID:28122949
- cup-15 (Coelomocyte uptake defective protein 15): involved in, IMP (occurs in coelomocyte) PMID:28122949
- elt-3 (Transcription factor elt-3): involved in, IGI with sta-2 PMID:31735670
- glo-1 (Ras-related protein Rab): involved in, IMP PMID:15843430
- mrp-4 (Multidrug resistance-associated protein 1): involved in, IGI with cup-5 PMID:16943270
- tat-1 (Phospholipid-transporting ATPase tat-1): involved in, IMP PMID:18939953
- umps-1 (Orotidine 5'-phosphate decarboxylase): involved in, IMP PMID:20148972
- vps-18 (Vacuolar protein sorting-associated protein 18 homolog): involved in, IMP PMID:18923146; IBA

Genes annotated directly: involved in, IEA (4):
gba-1, gba-2, gba-3, gba-4

Further genes annotated to more specific terms (6):
ced-1, lst-4, rab-14, rab-7, snx-1, snx-6

Identifier: GO:0007040
Synonyms: lysosome organisation
Parent terms: is a lytic vacuole organization
Child terms with annotated genes: phagolysosome assembly (8)
